# negative regulation of smooth muscle cell chemotaxis

Organism: Bos taurus
Source: Gene Ontology annotations
Aspect: biological process
Evidence codes: IEA electronic annotation

Any process that stops, prevents, or reduces the frequency, rate, or extent of smooth muscle cell chemotaxis.

Genes annotated directly (1):
- CORO1B (coronin 1B): involved in, IEA

Identifier: GO:0071672
Synonyms: down regulation of smooth muscle cell chemotaxis; down-regulation of smooth muscle cell chemotaxis; downregulation of smooth muscle cell chemotaxis
Parent terms: is a negative regulation of smooth muscle cell migration; is a negative regulation of chemotaxis; is a regulation of smooth muscle cell chemotaxis
Regulates: negatively regulates smooth muscle cell chemotaxis
